Organism: Homo sapiens
Source: Human Reference Atlas ASCT+B tables
Organ: lymph node
References: Xiang M, Grosso RA, Takeda A, Pan J, Bekkhus T, Brulois K, Dermadi D, Nordling S, Vanlandewijck M, Jalkanen S, Ulvmar MH, Butcher EC. A Single-Cell Transcriptional Roadmap of the Mouse and Human Lymph Node Lymphatic Vasculature. Front Cardiovasc Med. 2020 Apr 30;7:52. https://doi.org/10.3389/fcvm.2020.00052. PMID: 32426372; PMCID: PMC7204639.; https://doi.org/10.3389/fcvm.2020.00052; Takeda A, Hollm√©n M, Dermadi D, Pan J, Brulois KF, Kaukonen R, L√∂nnberg T, Bostr√∂m P, Koskivuo I, Irjala H, Miyasaka M, Salmi M, Butcher EC, Jalkanen S. Single-Cell Survey of Human Lymphatics Unveils Marked Endothelial Cell Heterogeneity and Mechanisms of Homing for Neutrophils. Immunity. 2019 Sep 17;513:561-572.e5. https://doi.org/10.1016/j.immuni.2019.06.027. Epub 2019 Aug 8. PMID: 31402260.; https://doi.org/10.1016/j.immuni.2019.06.027

Gene markers (4):
NT5E, ACKR4, LYVE1, MFAP4

Protein markers (12):
- CD45-
- Claudin 11-
- ACKR4+
- CD73+
- MFAP4+
- Prox-1+
- TNFRSF9-
- Podoplanin+
- MARCO-
- CD31+
- CAV1+
- Lyve-1+

Cell type: Lymphatic Endothelial Cell-Trabeculae, lymph node
Located in: Trabecular sinus
